LSM1 (Saccharomyces cerevisiae): relations recorded in curated interaction databases

LSM1 interacts with AAC1 (IntAct/BioGRID) [PMID 10900456]; AAR2 (IntAct) [PMID 16429126]; ADH3 (IntAct) [PMID 16429126]; ARF1 (BioGRID) [PMID 23222640]; ATG10 (BioGRID) [PMID 23222640]; BAT1 (BioGRID) [PMID 23222640]; BUD31 (IntAct) [PMID 16429126]; CCR4 (BioGRID) [PMID 29158339]; CCT3 (IntAct) [PMID 19536198]; CDC40 (IntAct) [PMID 16429126]; CDC6 (BioGRID) [PMID 23222640]; CWC22 (IntAct) [PMID 16429126]; DCP1 (IntAct/BioGRID) [PMID 10761922, 16429126]; DCP2 (IntAct/BioGRID) [PMID 11741542, 11805826, 16429126, 16554755]; DPH6 (BioGRID) [PMID 23222640]; ECM2 (IntAct) [PMID 16429126]; EDC3 (IntAct/BioGRID) [PMID 16429126, 16554755]; ENO1 (BioGRID) [PMID 23222640]; ENO2 (BioGRID) [PMID 23222640]; FCP1 (BioGRID) [PMID 23222640]; FRS2 (BioGRID) [PMID 23222640]; GAD1 (IntAct/BioGRID) [PMID 10900456]; GAS1 (BioGRID) [PMID 23222640]; GNT1 (BioGRID) [PMID 10900456]; IMD4 (BioGRID) [PMID 23222640].
LSM1 interacts with ISY1 (IntAct) [PMID 16429126]; LSM2 (IntAct/BioGRID) [PMID 10428970, 10688190, 10747033, 10900456, 11805826, 11805837 and 7 more]; LSM3 (IntAct/BioGRID) [PMID 10428970, 10747033, 10900456, 11805826, 14759368, 16429126 and 8 more]; LSM4 (IntAct/BioGRID) [PMID 10428970, 10688190, 10747033, 11805826, 16429126, 16554755 and 4 more]; LSM5 (IntAct/BioGRID) [PMID 10428970, 10747033, 10761922, 10900456, 11805826, 14759368 and 8 more]; LSM6 (IntAct/BioGRID) [PMID 10428970, 10747033, 10900456, 11805826, 14759368, 16429126 and 5 more]; LSM7 (IntAct/BioGRID) [PMID 10428970, 10747033, 11805826, 16429126, 16554755, 17513695 and 4 more]; LSM8 (IntAct/BioGRID) [PMID 10428970, 16554755]; LSP1 (BioGRID) [PMID 23222640]; MON2 (BioGRID) [PMID 23222640]; MSL1 (IntAct) [PMID 16429126]; NAB2 (BioGRID) [PMID 19840948]; NEO1 (IntAct/BioGRID) [PMID 10900456]; NHP2 (BioGRID) [PMID 23222640]; NOP56 (BioGRID) [PMID 23222640]; OLA1 (BioGRID) [PMID 23222640]; ORC5 (BioGRID) [PMID 23222640]; PAB1 (IntAct/BioGRID) [PMID 16429126, 20108977, 23222640]; PAF1 (BioGRID) [PMID 23222640]; PEX3 (BioGRID) [PMID 23222640]; PGK1 (BioGRID) [PMID 17513695, 23222640]; PKP1 (IntAct/BioGRID) [PMID 10900456]; PMP2 (BioGRID) [PMID 23222640]; PRB1 (IntAct/BioGRID) [PMID 10900456]; PRP19 (IntAct/BioGRID) [PMID 11804584, 16429126].
LSM1 interacts with RNR1 (BioGRID) [PMID 23222640]; RPL23A (BioGRID) [PMID 23222640]; RPL27A (BioGRID) [PMID 23222640]; RPL28 (BioGRID) [PMID 10761922]; RPL37A (BioGRID) [PMID 23222640]; RPL5 (BioGRID) [PMID 23222640]; RPS17B (BioGRID) [PMID 23222640]; RPS5 (BioGRID) [PMID 23222640]; SEN2 (BioGRID) [PMID 23222640]; SIP1 (IntAct/BioGRID) [PMID 10900456]; SLF1 (BioGRID) [PMID 22271760, 23222640]; SNU13 (BioGRID) [PMID 23222640]; SNX3 (BioGRID) [PMID 23222640]; SSA1 (IntAct/BioGRID) [PMID 16429126, 23222640]; SSA2 (IntAct/BioGRID) [PMID 16429126, 19536198, 23222640]; TIF1 (BioGRID) [PMID 23222640]; TPI1 (BioGRID) [PMID 23222640]; UTP20 (IntAct/BioGRID) [PMID 16554755]; XRN1 (IntAct/BioGRID) [PMID 10747033, 14759368, 16429126, 16554755].
LSM1 is in a complex with LSM2 (IntAct) [PMID 14681455, 17513695, 19279404, 23392247, 24139796]; LSM3 (IntAct) [PMID 14681455, 17513695, 19279404, 23392247, 24139796]; LSM4 (IntAct) [PMID 14681455, 17513695, 19279404, 23392247, 24139796]; LSM5 (IntAct) [PMID 14681455, 17513695, 19279404, 23392247, 24139796]; LSM6 (IntAct) [PMID 14681455, 17513695, 19279404, 23392247, 24139796]; LSM7 (IntAct) [PMID 14681455, 17513695, 19279404, 23392247, 24139796].